Compound: SKI-758
Species: Homo sapiens
Database: DSigDB
Evidence: Therapeutic Target Database

Inhibitor (4):
- ABL2 (ABL proto-oncogene 2, non-receptor tyrosine kinase)
- ABL1 (ABL proto-oncogene 1, non-receptor tyrosine kinase)
- SRC (SRC proto-oncogene, non-receptor tyrosine kinase)
- EGFR (epidermal growth factor receptor)
